# PSMF1

Organism: Homo sapiens
Source: miEAA, miRTarBase mature

microRNAs (30):
- hsa-miR-1249-5p
- hsa-miR-1285-3p
- hsa-miR-1291
- hsa-miR-151a-3p
- hsa-miR-296-5p
- hsa-miR-3187-5p
- hsa-miR-320a-3p
- hsa-miR-4292
- hsa-miR-451b
- hsa-miR-4768-3p
- hsa-miR-4802-5p
- hsa-miR-5189-5p
- hsa-miR-518c-5p
- hsa-miR-612
- hsa-miR-615-3p
- hsa-miR-6515-5p
- hsa-miR-661
- hsa-miR-665
- hsa-miR-671-5p
- hsa-miR-6721-5p
- hsa-miR-6724-5p
- hsa-miR-6736-3p
- hsa-miR-6773-5p
- hsa-miR-6775-3p
- hsa-miR-6791-5p
- hsa-miR-6797-5p
- hsa-miR-6860
- hsa-miR-92a-3p
- hsa-miR-939-3p
- hsa-miR-9500
